detection of abiotic stimulus
Homo sapiens, Gene Ontology annotations

The series of events in which an (non-living) abiotic stimulus is received by a cell and converted into a molecular signal.

Identifier: GO:0009582
Parent terms: is a response to abiotic stimulus; is a detection of stimulus
Child terms with annotated genes: detection of light stimulus (55); detection of temperature stimulus (19); detection of mechanical stimulus (50)
Aspect: biological process
Evidence codes: TAS traceable author statement

Genes annotated directly (4):
- NPFFR2 (neuropeptide FF receptor 2): involved in, TAS PMID:10851242
- TAC1 (tachykinin precursor 1): involved in, TAS PMID:9482938
- TACR1 (tachykinin receptor 1): involved in, TAS PMID:9537323
- TIMELESS (timeless circadian regulator): involved in, TAS PMID:9856466

Further genes annotated to more specific terms (116):
- RGS9BP (regulator of G protein signaling 9 binding protein)
- CEP250 (centrosomal protein 250)
- SCN9A (sodium voltage-gated channel alpha subunit 9)
- PTK2 (protein tyrosine kinase 2)
- LHFPL5 (LHFPL tetraspan subfamily member 5)
- GNAQ (G protein subunit alpha q)
- NR2E3 (nuclear receptor subfamily 2 group E member 3)
- CTNNB1 (catenin beta 1)
- SAG (S-antigen visual arrestin)
- NTRK1 (neurotrophic receptor tyrosine kinase 1)
- TCAP (titin-cap)
- HTR2A (5-hydroxytryptamine receptor 2A)
- ADORA1 (adenosine A1 receptor)
- PECAM1 (platelet and endothelial cell adhesion molecule 1)
- CACNA1F (calcium voltage-gated channel subunit alpha1 F)
- CNGB1 (cyclic nucleotide gated channel subunit beta 1)
- RP1 (RP1 axonemal microtubule associated)
- HPN (hepsin)
- GNAT2 (G protein subunit alpha transducin 2)
- CCDC66 (coiled-coil domain containing 66)
- GNA11 (G protein subunit alpha 11)
- EPHB1 (EPH receptor B1)
- KCNK4 (potassium two pore domain channel subfamily K member 4)
- KCNK2 (potassium two pore domain channel subfamily K member 2)
- OPN5 (opsin 5)
- TULP1 (TUB like protein 1)
- CABP2 (calcium binding protein 2)
- OPN1SW (opsin 1, short wave sensitive)
- REST (RE1 silencing transcription factor)
- GRIK2 (glutamate ionotropic receptor kainate type subunit 2)
- TMEM87A (transmembrane protein 87A)
- OPN1MW (opsin 1, medium wave sensitive)
- PKDREJ (polycystin family receptor for egg jelly)
- OPN1MW2 (opsin 1, medium wave sensitive 2)
- CXCL12 (C-X-C motif chemokine ligand 12)
- PLEKHB1 (pleckstrin homology domain containing B1)
- TTN (titin)
- PKD1L2 (polycystin 1 like 2 (gene/pseudogene))
- CARTPT (CART prepropeptide)
- PIEZO2 (piezo type mechanosensitive ion channel component 2)
- RGR (retinal G protein coupled receptor)
- BACE1 (beta-secretase 1)
- TNF (tumor necrosis factor)
- PDE6B (phosphodiesterase 6B)
- CHRNA10 (cholinergic receptor nicotinic alpha 10 subunit)
- ANO3 (anoctamin 3)
- PIEZO1 (piezo type mechanosensitive ion channel component 1 (Er blood group))
- SCN11A (sodium voltage-gated channel alpha subunit 11)
- PKD1L3 (polycystin 1 like 3, transient receptor potential channel interacting)
- CDH2 (cadherin 2)
- PRDM12 (PR/SET domain 12)
- RPE65 (retinoid isomerohydrolase RPE65)
- PKD1L1 (polycystin 1 like 1, transient receptor potential channel interacting)
- TRPC3 (transient receptor potential cation channel subfamily C member 3)
- GNGT2 (G protein subunit gamma transducin 2)
- EYS (EGF-like photoreceptor maintenance factor)
- CABP5 (calcium binding protein 5)
- JUP (junction plakoglobin)
- PKD2L1 (polycystin 2 like 1, transient receptor potential cation channel)
- KCNA1 (potassium voltage-gated channel subfamily A member 1)
- GPR88 (G protein-coupled receptor 88)
- OPN3 (opsin 3)
- ELOVL4 (ELOVL fatty acid elongase 4)
- PDE6A (phosphodiesterase 6A)
- GPR52 (G protein-coupled receptor 52)
- KIT (KIT proto-oncogene, receptor tyrosine kinase)
- SLC24A4 (solute carrier family 24 member 4)
- ABCA4 (ATP binding cassette subfamily A member 4)
- COL11A1 (collagen type XI alpha 1 chain)
- PDE6C (phosphodiesterase 6C)
- GNAT3 (G protein subunit alpha transducin 3)
- TMC2 (transmembrane channel like 2)
- PTPRQ (protein tyrosine phosphatase receptor type Q)
- REEP6 (receptor accessory protein 6)
- PKD2 (polycystin 2, transient receptor potential cation channel)
- SCRN3 (secernin 3)
- GRM6 (glutamate metabotropic receptor 6)
- TAC4 (tachykinin precursor 4)
- MMP24 (matrix metallopeptidase 24)
- PRCD (photoreceptor disc component)
- TMC1 (transmembrane channel like 1)
- SCN10A (sodium voltage-gated channel alpha subunit 10)
- WHRN (whirlin)
- ITGA2 (integrin subunit alpha 2)
- TMEM120A (transmembrane protein 120A)
- UNC119 (unc-119 lipid binding chaperone)
- RGS9 (regulator of G protein signaling 9)
- ANO1 (anoctamin 1)
- PDZD7 (PDZ domain containing 7)
- RRH (retinal pigment epithelium-derived rhodopsin homolog)
- TRPA1 (transient receptor potential cation channel subfamily A member 1)
- GUCY2F (guanylate cyclase 2F, retinal)
- NTSR1 (neurotensin receptor 1)
- OPN1LW (opsin 1, long wave sensitive)
- RHO (rhodopsin)
- OPN4 (opsin 4)
- GRK1 (G protein-coupled receptor kinase 1)
- OPN1MW3 (opsin 1, medium wave sensitive 3)
- TRPV1 (transient receptor potential cation channel subfamily V member 1)
- CACNA2D4 (calcium voltage-gated channel auxiliary subunit alpha2delta 4)
- SCN1A (sodium voltage-gated channel alpha subunit 1)
- PDE6H (phosphodiesterase 6H)
- KCNQ1 (potassium voltage-gated channel subfamily Q member 1)
- MKKS (MKKS centrosomal shuttling protein)
- CDS1 (CDP-diacylglycerol synthase 1)
- CABP1 (calcium binding protein 1)
- PKD2L2 (polycystin 2 like 2, transient receptor potential cation channel)
- SLC24A2 (solute carrier family 24 member 2)
- ATP8A2 (ATPase phospholipid transporting 8A2)
- GNAT1 (G protein subunit alpha transducin 1)
- CABP4 (calcium binding protein 4)
- PDC (phosducin)
- PKD1 (polycystin 1, transient receptor potential channel interacting)
- ADGRV1 (adhesion G protein-coupled receptor V1)
- CSRP3 (cysteine and glycine rich protein 3)
- CAV3 (caveolin 3)
